Organism: Sus scrofa
Source: Gene Ontology annotations
Aspect: biological process
Evidence codes: IEA electronic annotation; ISS sequence or structural similarity

Genes annotated directly (2):
- PGD (phosphogluconate dehydrogenase): involved in, IEA; ISS
- TALDO1 (transaldolase 1): involved in, IEA; ISS

Genes annotated directly: involved in, IEA (10):
- PRPS2 (phosphoribosyl pyrophosphate synthetase 2)
- A0A287B063
- G6PD (glucose-6-phosphate dehydrogenase)
- RPIA (ribose 5-phosphate isomerase A)
- H6PD (hexose-6-phosphate dehydrogenase/glucose 1-dehydrogenase)
- PRPS1 (phosphoribosyl pyrophosphate synthetase 1)
- PGLS (6-phosphogluconolactonase)
- RPE (ribulose-5-phosphate-3-epimerase)
- SHPK (sedoheptulokinase)
- RBKS (ribokinase)

GO term: pentose-phosphate shunt
The metabolic process in which glucose-6-phosphate is oxidized to form carbon dioxide (CO2) and ribulose 5-phosphate, coupled to reduction of NADP+ to NADPH; ribulose 5-P then enters a series of reactions that can yield biosynthetic precursors (ribose-5-phosphate and erythrose-4-phosphate) and glycolytic intermediates (fructose-6-phosphate and glyceraldehyde-3-phosphate).
Identifier: GO:0006098
Synonyms: hexose monophosphate pathway; pentose phosphate pathway; pentose phosphate shunt; pentose-phosphate pathway
Parent terms: is a NADPH regeneration; is a glucose 6-phosphate metabolic process
Child terms with annotated genes: pentose-phosphate shunt, oxidative branch (4); pentose-phosphate shunt, non-oxidative branch (4)
